Organism: Homo sapiens
Source: miEAA, miRBase Cluster precursor

microRNAs (2):
- hsa-mir-133b
- hsa-mir-206

microRNA set: chr6 52144349 52149041
